Transcription factor: HIVEP3 (HIVEP zinc finger 3)
Species: Homo sapiens
Database: ChEA3 tissue library, breast
Content: genes co-expressed with the factor in samples of this tissue

Co-expressed genes (300):
RNGTTP1, LLNLF-176F2.1, TAS2R30, TAF8, CLUHP5, RP11-170L3.7, SLC71A3P, RP11-206L10.2, AC026248.1, LLNLF-173C4.1, AP000347.2, ENPP6, RP5-961K14.2, SUGT1P3, RP11-301G23.1, NKAPP1, BOLA2P2, CLUHP10, SPIN2A, FRG2EP, SYF2P2, TBPL2, ZNF791, AL137860.1, AIMP1P1,
FBLN7, RP11-673D15.8, FNBP4, RP5-935K16.2, RP11-79P5.10, MRPL50P1, RIPK3, XXBAC-BPG13B8.11, AE000659.41, RP11-193H5.9, MAS1LP1, ZNF847P, NDUFA5P9, GAB4, CSNK1A1P3, TRAV15, RP11-688D15.2, ATP6V1G1P7, ZNF725P, OR9I3P, AC004854.5, RP11-641C17.2, HNRNPA3P12, PTP4A1P7, CT476828.11,
CT476828.22, AP000641.1, OR56A4, RP11-274B21.2, DHRS4, AKR1B1P8, C1QA, RP11-551L14.4, RP11-403P17.5, POLR2D, UPRT, TAS2R43, CFLAR, RPS7P9, RRAS, RP3-509I19.1, AC079448.1, LHFPL7, IL4, RNF207, AP000936.5, KRT18P33, TSSC2, DNAJA1P6, AC136352.3,
RP11-193H5.7, FRG2C, AC073135.3, KRT18P6, NCR2, RTN3P1, RP11-616M22.10, RP11-629O4.1, OR10D4P, TBC1D24, MTCYBP14, ARMS2, OR5AP2, RP11-359H18.2, GAPDHP50, GIMAP1, SLC25A15P4, FAM221A, HMGN2P11, LMNTD1, SLC22A20P, DEPDC4, AF013593.1, AMDHD1, BBS5,
RARRES2P11, PABIR3, ZNF726, ST13P15, POU6F1, SMIM8, RP11-270F18.2, MSANTD1, ENOSF1, KRT18P51, HNMT, MICAL3, PNLIP, PEX26, FRG2B, RP11-438N5.4, TSLIG3C, FRG2FP, NFASC, RP11-114G11.3, RNF11P2, RNF144A, SPIN2B, CTA-242H14.1, CCDC186,
ESRRAP2, RP11-757O6.6, DMWD, SPDYE15, CD160, RP11-57B24.1, SLC35E3, HAMP, HNRNPA1P68, C3orf18, CFAP97D1, CHCHD3P2, TIMM23B, RP11-429P3.2, DHRS4L2, UNC45B, MUC16, CTC-539A10.7, ZNF397, KRT18P7, MAGEB6, KCNC4, RPL29P11, TRIM56, AC114812.9,
AC078899.3, SEC11A, RP11-274B21.12, RP5-1198O20.5, RP3-522J7.5, HSPE1P27, AC093826.1, MTATP6P11, NPIPB4, OR2T35, RP11-763B22.11, DDC, RP11-402G3.6, C2CD3, SNRPGP18, RP11-120K18.3, RP11-666F17.2, RP13-1056D16.2, RARRES2P10, RP11-32B5.1, SZT2, RP11-307A17.2, CPSF4, VN1R68P, OR2L8,
PLA2G4C, RCSD1, SCN10A, SPDYE16, MORN4, LCA5L, TANGO2, ORC2, CIITA, TRBJ2-7, NRXN3, LRRC34, POTEH, RP11-29H23.7, SHANK3, NAP1L6P, FAM157A, RP11-136C24.1, RP11-1109M24.14, BICRA, RP11-715F3.1, METTL8, MTHFR, ASB11, CEACAMP9,
DYTN, AC007395.4, KRT18P37, EFL1P1, KMT2D, RP11-300D11.3, SPDYE1, STPG1, INSL6, RP4-701O16.5, FUT1, FMNL3, MCM10, RP11-291L22.9, RUBCNL, RNASE10, RP11-384K6.6, SHANK2, CTD-2568A17.1, OR4F13P, N4BP2L2, KLC1, DRGX, TRBJ1-1, RP11-365F18.3,
CTD-2554C21.2, OR9Q1, RP11-404K5.2, CEP89, TRIM60P17, ZFP2, ZNF483, HNRNPA3P5, POLR1A, GVINP2, SF3A3P1, DISC1, CEACAMP2, RP11-208P4.1, RP11-384L8.2, LRRC9, OR9A3P, TRBJ1-5, ATXN3, HSCB, RPS29P2, RP6-22P16.1, OPRD1, FARP1, RP11-79E3.1,
HNRNPA1P76, CTD-2206G10.2, RP11-166B2.9, RP11-680G24.7, RP11-958N24.4, ECD, RP11-1195F20.7, TCP11L2, STAG3L3, C20orf144, OR2B7P, AC009060.2, RP11-345I18.1, AP006285.1, AP006285.2, POLR2J3, RP11-274B21.5, TSHZ1, CTB-20D2.1, RP11-395P16.1, AC066615.1, LINC02210, SLC6A7, RP11-100G15.12, RP4-714D9.4,
FAM178B, ZNF439, GPR139, RP11-497H16.7, CLXN, MTND1P11, GTF2IRD2, TUNAR, DNAH2, RP11-296I10.5, GTPBP10, ACOT11, COL27A1, RP11-193H5.8, HNRNPA3P15, ATP5F1AP10, RAC1P3, ZNF470, RP5-916O11.3, RP5-1087E8.2, DACT3, KRT18P35, RPS3P1, EXOC3L2, OR10G8
